regulation of nervous system development
Homo sapiens, Harmonizome dataset GO Biological Process Annotations 2015

Any process that modulates the frequency, rate or extent of nervous system development, the origin and formation of nervous tissue. (Gene Ontology, GO_0051960)

Link: http://amigo.geneontology.org/amigo/term/GO:0051960
Set type: biological process

Genes (591):
ABL2, ACSL6, ACTR3, ADCY6, ADCYAP1, ADGRG1, ADGRL1, ADRA2B, ADRA2C, AGRN, AKT1, AMIGO1, ANAPC2, ANKRD1, APBB1, APOE, APP, ARF6, ARHGAP35, ARHGAP4, ARHGDIA, ARHGEF1, ARHGEF15, ARHGEF2, ARSB,
ASCL1, ASCL2, ASIC2, ASPA, ASPM, ATF1, ATF5, ATOH1, ATP8A2, AVIL, BARHL2, BCL11B, BCL2, BCL6, BDNF, BEND6, BIN1, BMAL1, BMERB1, BMP2, BMP4, BMP5, BMP6, BMP7, BMPR1A,
BMPR2, BRINP1, BRINP2, BRINP3, CACNA1A, CALR, CAMK1, CAMK1D, CAMK2B, CAPRIN1, CAPRIN2, CBFA2T2, CBLN1, CBLN2, CCDC88A, CDC20, CDC50A, CDH1, CDH4, CDK1, CDK5, CDK5R1, CDK5RAP1, CDK5RAP2, CDK5RAP3,
CDKL3, CDKL5, CDON, CELSR1, CEND1, CFL1, CFL2, CHD7, CHN1, CHRNA3, CHRNB2, CIB1, CIT, CLCF1, CNR1, CNTF, CNTN1, CNTN2, CNTN4, COBL, COL3A1, CPEB3, CRP, CRX, CTDSP1,
CTNNA1, CTNNB1, CTTN, CUL7, CUX1, CUX2, CXCL12, CXCR4, CYB5D2, DAB1, DAB2IP, DBN1, DCC, DCT, DGUOK, DICER1, DISC1, DIXDC1, DLG1, DLL1, DLL3, DLL4, DLX1, DLX2, DMRTA2,
DNM2, DNMT3B, DOCK7, DPYSL2, DPYSL3, DRAXIN, DRD2, DRD3, DSCAM, DTX1, DUOXA1, DUSP10, DVL1, DVL2, DVL3, DYNLT1, ECT2, EDNRB, EFNA1, EGF, EIF2AK3, ELL3, ENC1, EOMES, EPHA3,
EPHA4, EPHB1, EPHB2, EPHB3, EPO, ETV5, EYA1, EZH2, F2, FBXW8, FERD3L, FES, FEZ1, FEZF1, FEZF2, FGF13, FGFR1, FGFR3, FIG4, FKBP1B, FKBP4, FLRT2, FN1, FOXA1, FOXA2,
FRMD7, FUOM, FYN, FZD1, FZD2, FZD3, GATA2, GATA3, GDF5, GDF6, GDF7, GDI1, GDPD5, GFAP, GFI1, GHRL, GHSR, GLI2, GLI3, GNRH1, GOLGA4, GORASP1, GPER1, GPR161, GPR173,
GPR37L1, GPRASP3, GPRC5B, GRHL3, GRID2, GRIN1, GRM5, GSK3B, GSX2, HAP1, HDAC2, HES1, HES3, HES5, HEY2, HEYL, HGF, HIF1A, HMG20A, HMG20B, HOOK3, HOXA2, HOXB3, HOXD3, ID2,
ID4, IFNG, IFT122, IFT54, IGF1, IGLON5, IGSF5, IL1RAPL1, IL2, IL6, IL6ST, ILK, INPP5J, IRX3, ISL1, ISL2, ISLR2, IST1, ITGA3, ITGB1, ITM2C, ITPKA, JAG1, KANK1, KATNA1,
KATNB1, KCTD11, KEL, KIAA0319, KIDINS220, KIF13B, KIF14, KIF20B, KIT, KLK6, KLK8, KNDC1, LBX1, LGALS1, LIF, LIG4, LIMK1, LIN28A, LINGO1, LMTK1, LMX1A, LPAR1, LPAR3, LRP4, LRP6,
LRP8, LRRC4B, LRRC4C, LRRK2, LSAMP, LTA, LTK, LYN, LZTS1, MACF1, MAG, MAGI2, MAN2A1, MAP1B, MAPK8IP3, MAPT, MARK2, MBP, MECP2, MED1, MEF2C, MEGF8, MEIS1, METRN, MGLL,
MIB1, MMD, MMD2, MOB2, MT3, MTMR2, MTOR, MUSK, MYCN, MYRF, NAP1L2, NCMAP, NCOA1, NCS1, NDEL1, NDNF, NDRG4, NECTIN1, NEDD4, NEFL, NEFM, NEGR1, NEURL1, NEUROD1, NEUROD2,
NEUROG1, NEUROG2, NEUROG3, NF1, NGEF, NGF, NGFR, NKX2-2, NKX2-5, NKX6-1, NKX6-2, NLGN1, NLGN2, NLGN3, NOG, NOTCH1, NOTCH3, NPHP3, NPTN, NR2E1, NR2F1, NRCAM, NREP, NRP1, NRXN1,
NRXN3, NSMF, NTF3, NTF4, NTM, NTN1, NTRK1, NTRK2, NTRK3, NUMB, NUMBL, OBSL1, OLFM1, OLIG2, OMG, OPCML, OPRM1, OTP, OXT, OXTR, PACSIN1, PAFAH1B1, PAK3, PALM, PAQR3,
PARD3, PAX2, PAX6, PBX1, PCM1, PDLIM5, PER2, PHOX2B, PLAG1, PLK2, PLK5, PLXNA3, PLXNA4, PLXNB1, PLXNB2, PMP22, POU3F2, POU4F1, PPARG, PQBP1, PREX1, PRKACA, PRKACB, PRKCH, PRKCI,
PRKD1, PROX1, PRPF19, PSEN1, PTEN, PTK2, PTK2B, PTK6, PTK7, PTPRD, PTPRG, PTPRO, PTPRZ1, RAB11A, RAB17, RAP1A, RAP1GAP2, RAP2A, RAPGEF1, RAPGEF2, RARA, RARB, RARG, RELA, RELN,
REST, RET, RFX4, RGS14, RGS6, RHOA, RMP64, RND2, RNF10, RNF112, RNF6, ROBO1, ROBO2, RTN4, RTN4R, RUFY3, RXRG, S1PR5, SALL1, SARM1, SCARF1, SCN1B, SCRT1, SCRT2, SDC2,
SEC24B, SEMA3A, SEMA3F, SEMA4D, SEMA4F, SEMA5A, SEMA7A, SERPINE2, SERPINF1, SETX, SEZ6, SFRP1, SFRP2, SFRP5, SHANK1, SHANK3, SHH, SHOX2, SHTN1, SIPA1L1, SIRT2, SIX1, SIX3, SIX4, SKI,
SKIL, SLC39A12, SLC6A4, SLIT1, SLIT2, SMAD1, SMARCD3, SMO, SNAP25, SNAPIN, SNW1, SNX3, SORL1, SOX10, SOX11, SOX14, SOX2, SOX3, SOX5, SOX8, SOX9, SPAG9, SPART, SPEN, SPHK1,
SPOCK1, SPP1, SRCIN1, SRF, SRGAP2, SRGAP2C, SRPX2, SS18L1, SSH1, SSH2, SSH3, STAR, STAT3, STK11, STK24, STK25, STMN2, SUFU, SYNDIG1, SYNGAP1, TBR1, TBX6, TCF12, TCF3, TCF4,
TCF7L2, TENM3, TENM4, TFAP2A, TG, TGFB1, TGIF1, THBS2, THY1, TIAM1, TIMP2, TLE6, TLR2, TLX2, TLX3, TNFRSF12A, TNFRSF21, TNIK, TNR, TP53, TP73, TRIM11, TRIM32, TRIM67, TRPV2,
TRPV4, TSPO, TTC3, TTL, TULP3, TWF2, UBE2V2, ULK1, ULK2, ULK4, UNC5D, VANGL2, VAX1, VEGFA, VEGFC, VIM, VLDLR, VWC2, VWC2L, WASF3, WDR1, WDR36, WNT3, WNT3A, WNT5A,
WNT7A, XK, XRCC2, XRCC4, XRCC5, XRCC6, YWHAG, YWHAH, ZEB1, ZFHX3, ZHX2, ZNF335, ZNF488, ZNF536, ZPR1, ZSWIM6
